Organism: Mus musculus
Source: MSigDB 2026.2.Mm, GO biological process

Members (22):
- Rc3h1 (RING CCCH (C3H) domains 1)
- Dnd1 (DND microRNA-mediated repression inhibitor 1)
- Mov10 (Mov10 RISC complex RNA helicase)
- Plekhn1 (pleckstrin homology domain containing N1)
- Zc3h12a (zinc finger CCCH type containing 12A)
- Upf1 (UPF1 RNA helicase and ATPase)
- Trim71 (tripartite motif-containing 71)
- Dhx36 (DEAH-box helicase 36)
- Khnyn (KH and NYN domain containing)
- Tardbp (TAR DNA binding protein)
- Khsrp (KH-type splicing regulatory protein)
- Rbm24 (RNA binding motif protein 24)
- Nynrin (NYN domain and retroviral integrase containing)
- Hnrnpd (heterogeneous nuclear ribonucleoprotein D)
- Zc3h12d (zinc finger CCCH type containing 12D)
- Qki (quaking, KH domain containing RNA binding)
- Zfp36l2 (zinc finger protein 36, C3H type-like 2)
- Zfp36 (zinc finger protein 36)
- Cpeb3 (cytoplasmic polyadenylation element binding protein 3)
- Zc3h12c (zinc finger CCCH type containing 12C)
- Zc3h12b (zinc finger CCCH-type containing 12B)
- Zfp36l1 (zinc finger protein 36, C3H type-like 1)

Gene set: GOBP_3_UTR_MEDIATED_MRNA_DESTABILIZATION
3'-UTR-mediated mRNA destabilization
Exact source: GO:0061158
